GO term: neurotransmitter transport
Species: Bos taurus
Database: Gene Ontology annotations
Description: The directed movement of a neurotransmitter into, out of or within a cell, or between cells, by means of some agent such as a transporter or pore. Neurotransmitters are any chemical substance that is capable of transmitting (or inhibiting the transmission of) a nerve impulse from a neuron to another cell.
Identifier: GO:0006836
Parent terms: is a transport
Child terms with annotated genes: neurotransmitter uptake (14); neurotransmitter secretion (32); neurotransmitter loading into synaptic vesicle (4)
Aspect: biological process
Evidence codes: IEA electronic annotation

Genes annotated directly: involved in, IEA (28):
SLC29A1, SLC22A2, SLC6A6, SLC6A4, SLC6A9, A0AAA9SSP6, LOC515755, SLC6A3, SLC6A13, SLC29A3, SLC6A12, SLC22A4, SLC18A3, SLC29A2, CPLX3, CPLX4, SLC6A8, CPLX1, SLC22A3, SLC28A2, SLC29A4, SLC6A1, SLC18A2, SLC6A11, SLC22A1,
SLC6A2, CPLX2, SLC18A1

Further genes annotated to more specific terms (32):
CADPS CADPS2 LIN7A LIN7B LIN7C OTOF PDZD11 PPFIA3 RAB3A RIMS1 RPH3A RPH3AL SLC17A6 SLC17A7 SLC1A7 SLC32A1 SNAP25 SNAP29 SNAP47 SNCA STX19 STX1B STXBP1 STXBP2 SV2A
SYN1 SYN2 SYN3 SYT1 SYT8 UNC13C VAMP2
